Organism: Homo sapiens
Source: Orphanet rare diseases and associated genes

Associated genes (1):
- HMGCL (3-hydroxy-3-methylglutaryl-CoA lyase): disease-causing germline mutation(s), PMID:19177531

Disease: 3-hydroxy-3-methylglutaric aciduria
A rare organic aciduria, due to deficiency of 3-hydroxy-3-methylglutaryl-CoA lyase characterized by episodes of metabolic decompensation with hypoketotic hypoglycemia triggered by periods of fasting or infections.
Identifier: ORPHA:20
Parent terms: is a Classic organic aciduria; is a Disorder of fatty acid oxidation and ketogenesis
